Gene set: myelin maintenance
Species: Danio rerio
Database: FishEnrichr library Phenotype GeneRIF Predicted zscore
Set type: genes predicted for the term from their co-expression with genes already linked to it

Genes (60):
- abcc6a (ATP binding cassette subfamily C member 6a)
- adgra2 (adhesion G protein-coupled receptor A2)
- and1 (actinodin1)
- and2 (actinodin2)
- cdc42 (cell division cycle 42)
- cdon (cell adhesion associated, oncogene regulated)
- col12a1b (collagen, type XII, alpha 1b)
- col1a1a (collagen, type I, alpha 1a)
- col1a1b (collagen, type I, alpha 1b)
- creb3l2 (cAMP responsive element binding protein 3 like 2)
- disp1 (dispatched RND transporter family member 1)
- dpysl2b (dihydropyrimidinase like 2b)
- erbb3b (erb-b2 receptor tyrosine kinase 3b)
- fbln1 (fibulin 1)
- fbn3 (fibrillin 3)
- fgfr2 (fibroblast growth factor receptor 2)
- fgfrl1b (fibroblast growth factor receptor like 1b)
- hes1 (hes family bHLH transcription factor 1)
- hmcn2 (hemicentin 2)
- igf1rb (insulin like growth factor 1b receptor)
- il6st (interleukin 6 cytokine family signal transduce)
- itga8 (integrin subunit alpha 8)
- itgav (integrin subunit alpha V)
- jam2a (junctional adhesion molecule 2a)
- klf6a (KLF transcription factor 6a)
- kremen1 (kringle containing transmembrane protein 1)
- lpar1 (lysophosphatidic acid receptor 1)
- macf1a (microtubule actin crosslinking factor 1a)
- mbpa (myelin basic protein a)
- mmp11a (matrix metallopeptidase 11a)
- mmp2 (matrix metallopeptidase 2)
- mtbl (metallothionein-B-like)
- myh10 (myosin, heavy chain 10, non-muscle)
- myo18ab (myosin XVIIIA b)
- myo1cb (myosin Ic, paralog b)
- ntn2 (netrin 2)
- olig2 (oligodendrocyte lineage transcription factor 2)
- park7 (parkinson protein 7)
- per1b (period circadian clock 1b)
- ppp1r14aa (protein phosphatase 1, regulatory (inhibitor) subunit 14Aa)
- ppp2r3a (protein phosphatase 2, regulatory subunit B'', alpha)
- prdm5 (PR domain containing 5)
- ptmaa (prothymosin alpha a)
- rab5aa (RAB5A, member RAS oncogene family, a)
- rap1b (RAP1B, member of RAS oncogene family)
- rtn4a (reticulon 4a)
- sfrp2 (secreted frizzled-related protein 2)
- sox10 (SRY-box transcription factor 10)
- sox5 (SRY-box transcription factor 5)
- sox9a (SRY-box transcription factor 9a)
- sptan1 (spectrin alpha, non-erythrocytic 1)
- thbs4b (thrombospondin 4b)
- twist3 (twist3)
- vap (vascular associated protein)
- vclb (vinculin b)
- vim (vimentin)
- wnk1b (WNK lysine deficient protein kinase 1b)
- wwtr1 (WW domain containing transcription regulator 1)
- zbtb4 (zinc finger and BTB domain containing 4)
- zeb2a (zinc finger E-box binding homeobox 2a)
